Set: mitochondrial genome maintenance (GO:0000002)
Species: Saccharomyces cerevisiae
Database: YeastEnrichr library GO Biological Process 2018
Set type: genes annotated to a Gene Ontology biological process

Genes (39):
ABF2, ACO1, CCE1, CCM1, CRD1, DML1, EXO5, GEP5, GGC1, HMI1, HSP78, ILM1, ILV5, IRC3, KGD2, MDJ1, MDV1, MEF2, MGM1, MGM101, MHR1, MMM1, MRS1, MSH1, OXA1,
PIF1, REX2, RIM1, RIM2, RPO41, RRG1, RRG8, RRG9, RRM3, SED1, THI4, TIM17, YHM2, YME2
